Organism: Homo sapiens
Source: MSigDB 2026.2.Hs, GO biological process

Members (45):
FBXO45, DNAJA3, DCTN1, KY, LAMA1, PDZD11, ZC4H2, PDZRN3, SKP1, DOK7, F2R, EFHC2, DAG1, SLC18A3, PPFIBP1, NEDD4L, NEDD4, ANK3, RAPSN, FZD9, LAMB1, LRP4, MAP2K1, ERBB3, AGRN,
CNTNAP1, MYCBP2, MAP2K4, GABPA, LARGE1, CACNB2, LIN7C, LIN7B, FNTA, UTRN, LAMC1, DVL1, LRRK2, MESD, MUSK, LIN7A, CHRNA1, GPHN, PPFIBP2, RAF1

Set: GOBP_NEUROMUSCULAR_JUNCTION_DEVELOPMENT
neuromuscular junction development
Exact source: GO:0007528
